methylglyoxal reductase (NADPH) activity
Schizosaccharomyces pombe, Gene Ontology annotations

Catalysis of the reaction: lactaldehyde + NADP+ = methylglyoxal + NADPH + H+.

Identifier: GO:0043892
Synonyms: lactaldehyde dehydrogenase (NADP+); methylglyoxal reductase (NADPH-dependent) activity
Parent terms: is a oxidoreductase activity, acting on the CH-OH group of donors, NAD or NADP as acceptor
Aspect: molecular function
Evidence codes: ISO sequence orthology

Genes annotated directly (1):
- SPOM_SPAC513.07 (flavonol reductase/cinnamoyl-CoA reductase family): enables, ISO
